Compound: ALVERINE CITRATE
Species: Homo sapiens
Database: DGIdb

Targets (5):
- KDM4A (lysine demethylase 4A): DTC
- KDM4E (lysine demethylase 4E): DTC
- CYP1A2 (cytochrome P450 family 1 subfamily A member 2): DTC
- CYP2D6 (cytochrome P450 family 2 subfamily D member 6 (gene/pseudogene)): DTC
- PLIN1 (perilipin 1): DTC
